microRNA set: negative regulation of microglial cell activation (GO:1903979)
Species: Homo sapiens
Database: miEAA, GO Annotations indirect mature

microRNAs (219):
hsa-let-7a-3p, hsa-let-7b-3p, hsa-let-7b-5p, hsa-let-7f-1-3p, hsa-let-7f-2-3p, hsa-miR-106a-5p, hsa-miR-106b-5p, hsa-miR-107, hsa-miR-10b-5p, hsa-miR-1185-1-3p, hsa-miR-1185-2-3p, hsa-miR-122-5p, hsa-miR-1228-3p, hsa-miR-1229-5p, hsa-miR-1233-5p, hsa-miR-1238-3p, hsa-miR-124-3p, hsa-miR-1247-3p, hsa-miR-1277-5p, hsa-miR-128-3p, hsa-miR-1283, hsa-miR-1284, hsa-miR-1304-3p, hsa-miR-1307-3p, hsa-miR-130a-3p,
hsa-miR-130b-3p, hsa-miR-132-3p, hsa-miR-134-3p, hsa-miR-140-5p, hsa-miR-1468-3p, hsa-miR-148a-3p, hsa-miR-148b-3p, hsa-miR-149-5p, hsa-miR-152-3p, hsa-miR-16-5p, hsa-miR-17-5p, hsa-miR-181a-5p, hsa-miR-181b-5p, hsa-miR-181c-5p, hsa-miR-181d-5p, hsa-miR-186-3p, hsa-miR-187-5p, hsa-miR-190a-3p, hsa-miR-197-5p, hsa-miR-1972, hsa-miR-199a-5p, hsa-miR-19a-3p, hsa-miR-19b-3p, hsa-miR-203b-3p, hsa-miR-205-3p,
hsa-miR-20a-5p, hsa-miR-20b-5p, hsa-miR-212-3p, hsa-miR-216a-3p, hsa-miR-216a-5p, hsa-miR-218-5p, hsa-miR-223-5p, hsa-miR-2276-3p, hsa-miR-2277-3p, hsa-miR-2392, hsa-miR-2681-3p, hsa-miR-26b-3p, hsa-miR-27a-3p, hsa-miR-27b-3p, hsa-miR-299-5p, hsa-miR-29b-3p, hsa-miR-300, hsa-miR-301a-3p, hsa-miR-301b-3p, hsa-miR-30a-5p, hsa-miR-30b-5p, hsa-miR-30c-5p, hsa-miR-30d-5p, hsa-miR-30e-5p, hsa-miR-3121-3p,
hsa-miR-3132, hsa-miR-3133, hsa-miR-3155a, hsa-miR-3155b, hsa-miR-3185, hsa-miR-3190-5p, hsa-miR-3198, hsa-miR-335-5p, hsa-miR-3605-5p, hsa-miR-3613-3p, hsa-miR-3617-5p, hsa-miR-3666, hsa-miR-3675-3p, hsa-miR-3681-3p, hsa-miR-3688-3p, hsa-miR-3691-5p, hsa-miR-376b-5p, hsa-miR-376c-5p, hsa-miR-377-3p, hsa-miR-381-3p, hsa-miR-3913-3p, hsa-miR-3926, hsa-miR-3939, hsa-miR-3942-3p, hsa-miR-410-3p,
hsa-miR-4251, hsa-miR-4262, hsa-miR-4284, hsa-miR-4286, hsa-miR-4292, hsa-miR-4295, hsa-miR-4301, hsa-miR-4308, hsa-miR-4309, hsa-miR-4318, hsa-miR-4428, hsa-miR-4442, hsa-miR-4464, hsa-miR-449b-3p, hsa-miR-450b-5p, hsa-miR-4511, hsa-miR-4539, hsa-miR-454-3p, hsa-miR-4638-5p, hsa-miR-4648, hsa-miR-4653-3p, hsa-miR-4654, hsa-miR-4666a-3p, hsa-miR-4668-3p, hsa-miR-4681,
hsa-miR-4684-5p, hsa-miR-4691-3p, hsa-miR-4708-3p, hsa-miR-4709-5p, hsa-miR-4717-5p, hsa-miR-4748, hsa-miR-4752, hsa-miR-4769-5p, hsa-miR-4786-3p, hsa-miR-4786-5p, hsa-miR-4795-5p, hsa-miR-4803, hsa-miR-484, hsa-miR-490-5p, hsa-miR-495-3p, hsa-miR-5011-5p, hsa-miR-506-5p, hsa-miR-5093, hsa-miR-5094, hsa-miR-511-3p, hsa-miR-518a-5p, hsa-miR-5191, hsa-miR-519a-3p, hsa-miR-519b-3p, hsa-miR-519c-3p,
hsa-miR-519d-3p, hsa-miR-520d-5p, hsa-miR-520g-3p, hsa-miR-520h, hsa-miR-524-5p, hsa-miR-526b-3p, hsa-miR-527, hsa-miR-539-5p, hsa-miR-548ac, hsa-miR-548aj-5p, hsa-miR-548aw, hsa-miR-548b-3p, hsa-miR-548bb-3p, hsa-miR-548c-3p, hsa-miR-548d-3p, hsa-miR-548f-5p, hsa-miR-548g-5p, hsa-miR-548h-3p, hsa-miR-548s, hsa-miR-548x-5p, hsa-miR-548z, hsa-miR-5688, hsa-miR-588, hsa-miR-593-3p, hsa-miR-605-5p,
hsa-miR-606, hsa-miR-6083, hsa-miR-641, hsa-miR-6511b-5p, hsa-miR-659-3p, hsa-miR-670-3p, hsa-miR-6716-5p, hsa-miR-6741-3p, hsa-miR-6741-5p, hsa-miR-6742-3p, hsa-miR-6746-5p, hsa-miR-6758-3p, hsa-miR-6765-3p, hsa-miR-6771-5p, hsa-miR-6776-5p, hsa-miR-6778-5p, hsa-miR-6782-5p, hsa-miR-6791-5p, hsa-miR-6811-5p, hsa-miR-6818-3p, hsa-miR-6845-3p, hsa-miR-6849-3p, hsa-miR-6867-5p, hsa-miR-6890-3p, hsa-miR-6894-5p,
hsa-miR-6895-3p, hsa-miR-7-1-3p, hsa-miR-7-2-3p, hsa-miR-7106-5p, hsa-miR-7114-5p, hsa-miR-7152-3p, hsa-miR-744-5p, hsa-miR-7704, hsa-miR-7851-3p, hsa-miR-802, hsa-miR-8053, hsa-miR-8056, hsa-miR-8485, hsa-miR-9-5p, hsa-miR-92a-3p, hsa-miR-92b-3p, hsa-miR-93-5p, hsa-miR-95-5p, hsa-miR-98-3p
